# preretinal fibrosis

Organism: Caenorhabditis elegans
Source: Alliance of Genome Resources disease annotations
Evidence codes: IEA electronic annotation

A membrane on the vitreal surface of the retina resulting from the proliferation of one or more of three retinal elements: (1) fibrous astrocytes; (2) fibrocytes; and (3) retinal pigment epithelial cells. Localized epiretinal membranes may occur at the posterior pole of the eye without clinical signs or may cause marked loss of vision as a result of covering, distorting, or detaching the fovea centralis. Epiretinal membranes may cause vascular leakage and secondary retinal edema. In younger individuals some membranes appear to be developmental in origin and occur in otherwise normal eyes. The majority occur in association with retinal holes, ocular concussions, retinal inflammation, or after ocular surgery. (Newell, Ophthalmology: Principles and Concepts, 7th ed, p291)

Associated genes (2):
- cri-2 (Putative metalloproteinase inhibitor tag-225): marker via orthology, IEA based on TIMP1 (Hsa), TIMP2 (Hsa), TIMP3 (Hsa)
- timp-1 (NTR domain-containing protein): marker via orthology, IEA based on TIMP2 (Hsa)

Identifier: DOID:2006
Synonyms: cellophane maculopathy; epiretinal membrane; ERM; macular puckering of retina; macular retinal puckering
Parent terms: is a degeneration of macula and posterior pole
